Relations of Saccharomyces cerevisiae MRPL13 in curated interaction databases, through Pathway Commons

MRPL13 interacts with CCR4 (BioGRID) [PMID 29158339]; MRM1 (IntAct) [PMID 16429126]; MRPL1 (IntAct) [PMID 16429126]; MRPL10 (IntAct) [PMID 16429126, 24675956]; MRPL15 (IntAct) [PMID 16429126, 24675956]; MRPL16 (IntAct/BioGRID) [PMID 16429126, 16554755, 24675956]; MRPL17 (IntAct) [PMID 16429126, 24675956]; MRPL20 (IntAct) [PMID 16429126, 24675956]; MRPL22 (IntAct) [PMID 16429126, 24675956]; MRPL23 (IntAct) [PMID 16429126, 24675956]; MRPL24 (IntAct) [PMID 16429126, 24675956]; MRPL27 (IntAct) [PMID 16429126, 24675956]; MRPL28 (IntAct) [PMID 16429126, 24675956]; MRPL3 (IntAct) [PMID 16429126, 24675956]; MRPL32 (IntAct) [PMID 24675956]; MRPL33 (IntAct) [PMID 24675956]; MRPL35 (IntAct) [PMID 16429126, 24675956]; MRPL36 (IntAct) [PMID 16429126, 24675956]; MRPL38 (IntAct) [PMID 24675956]; MRPL39 (IntAct) [PMID 16429126, 24675956]; MRPL4 (IntAct/BioGRID) [PMID 16429126, 20404317, 24675956]; MRPL40 (IntAct/BioGRID) [PMID 20404317, 24675956]; MRPL44 (IntAct) [PMID 16429126]; MRPL49 (IntAct) [PMID 24675956]; MRPL50 (IntAct) [PMID 24675956].
MRPL13 interacts with MRPL51 (IntAct) [PMID 16429126, 24675956]; MRPL9 (IntAct/BioGRID) [PMID 11805826, 16429126, 24675956]; NAB2 (BioGRID) [PMID 19840948]; NAF1 (IntAct) [PMID 14690591]; NOP9 (IntAct) [PMID 14690591]; ORC1 (BioGRID) [PMID 20595233]; SHQ1 (IntAct) [PMID 16429126]; UTP20 (IntAct) [PMID 16429126].
MRPL13 is in a complex with MRPL1 (IntAct) [PMID 14681455, 25609543, 28154081]; MRPL10 (IntAct) [PMID 14681455, 25609543, 28154081]; MRPL11 (IntAct) [PMID 14681455, 25609543, 28154081]; MRPL15 (IntAct) [PMID 14681455, 25609543, 28154081]; MRPL16 (IntAct) [PMID 14681455, 25609543, 28154081]; MRPL17 (IntAct) [PMID 14681455, 25609543, 28154081]; MRPL19 (IntAct) [PMID 14681455, 25609543, 28154081]; MRPL20 (IntAct) [PMID 14681455, 25609543, 28154081]; MRPL22 (IntAct) [PMID 14681455, 25609543, 28154081]; MRPL23 (IntAct) [PMID 14681455, 25609543, 28154081]; MRPL24 (IntAct) [PMID 14681455, 25609543, 28154081]; MRPL27 (IntAct) [PMID 14681455, 25609543, 28154081]; MRPL28 (IntAct) [PMID 14681455, 25609543, 28154081]; MRPL3 (IntAct) [PMID 14681455, 25609543, 28154081]; MRPL32 (IntAct) [PMID 14681455, 25609543, 28154081]; MRPL33 (IntAct) [PMID 14681455, 25609543, 28154081]; MRPL35 (IntAct) [PMID 14681455, 25609543, 28154081]; MRPL36 (IntAct) [PMID 14681455, 25609543, 28154081]; MRPL37 (IntAct) [PMID 14681455, 25609543, 28154081]; MRPL38 (IntAct) [PMID 14681455, 25609543, 28154081]; MRPL39 (IntAct) [PMID 14681455, 25609543, 28154081]; MRPL4 (IntAct) [PMID 14681455, 25609543, 28154081]; MRPL40 (IntAct) [PMID 14681455, 25609543, 28154081]; MRPL44 (IntAct) [PMID 14681455, 25609543, 28154081]; MRPL49 (IntAct) [PMID 14681455, 25609543, 28154081].
MRPL13 is in a complex with MRPL50 (IntAct) [PMID 14681455, 25609543, 28154081]; MRPL51 (IntAct) [PMID 14681455, 25609543, 28154081]; MRPL9 (IntAct) [PMID 14681455, 25609543, 28154081].